Organism: Mus musculus
Source: miEAA, GO Annotations indirect mature

microRNAs (3):
- mmu-miR-297a-5p
- mmu-miR-340-5p
- mmu-miR-34b-5p

microRNA set: cell differentiation involved in metanephros development (GO:0072202)
